Organism: Homo sapiens
Source: ChEA3 tissue library, fibroblast
Content: genes co-expressed with the factor in samples of this tissue

Co-expressed genes (300):
CCL11, RAET1M, AC024067.1, IGHV3-22, NT5C1A, SLC8A2, SNRPCP5, KISS1R, HLA-DRB5, SV2B, SLC22A3, ADAMTS9, ACOT12, ALOX15, GABRR2, NRCAM, BHLHE22, NCAN, KRT17P1, CCN3, CCL26, MEOX1, CRISPLD1, PCBP2P3, EGR3,
AURKC, JPH4, CILP, SPOCK2, TFAP2B, GZMA, HTRA3, APCDD1, NKX3-2, EGR2, NAT8B, ART5, TCEAL5, IRAK3, TRAF1, PCDH7, PRIMA1, CHST2, MXRA5Y, IER2, RTN4RL2, EPOP, WNT11, RP11-483E23.4, CSRNP1,
PLPPR5, SYNDIG1, AC009133.23, HSPB1P2, SLC9A2, SCIN, C17orf58, EGFL6, EGLN3, KRT17P6, CISH, RGL1, NAT8, PTGER3, CYP4X1, VLDLR, RP1-172H20.4, RP11-41L14.1, JUNB, AC092013.1, GPR183, NFYAP1, IL17REL, RPL32P35, SCGN,
LGALS9B, BRS3, TSKU, ANKRD66, RP11-104H15.12, NPAP1P6, HDGFL1, RP11-342M1.6, ZNF541, TRAV3, RP11-126O22.9, OR5BB1P, RPSAP68, PRAMEF22, OR10G6, PARVG, PAWRP1, EGR1, PRAMEF34P, MED15P8, OR8A2P, TRIM60P13, USP17L27, USP17L28, USP17L29,
USP17L30, CCR2, MTND4P5, SPO11, OPN1MW3, NIP7P1, CCL17, RP11-626K17.5, OR5AC4P, ACTL9, OR5T3, RP11-366M4.19, MARK2P13, MTND5P35, FATE1, KRT125P, LIPT1P1, RP11-534P19.1, CTD-2649C14.1, RP11-88L20.1, IFNA16, AC005255.6, GARIN3, AC018880.1, RP11-501H19.2,
MTND3P13, RP11-402P6.2, OR4F7P, OR2T6, PNPT1P2, TCP11X2, OR13A1, MTND1P28, PABPC1P8, HORMAD2, SLC2A7, C16orf78, OR4Q1P, SPATA31F2P, AC092638.1, ABCD1P2, SLC22A12, FMO10P, ZMYND15, OR5M3, LYZL2, RP11-434H6.2, SPATA31D3, GOLGA8EP, C1QL1P1,
RP11-468N14.5, SAGE3P, RP11-182E14.1, RP11-380D15.2, AC136352.1, OTP, AP000403.3, SPATA31D4, RP11-768G3.1, NDUFS5P4, UGT2B29P, CLUHP11, RP11-170L3.7, HIRAP1, NPAP1P4, CARTPT, GLUD1P9, FTHL17, AC093063.2, PIGPP4, FAM166AP6, OR6C75, OR51L1, LILRA1, OR11H2,
UBTFL1, RP11-282M24.1, RP11-179G8.1, FAM24A, OR6B3, OR14C36, OR7G2, IFNL3, OR52N3P, BPIFA4P, RP11-59D5__B.3, MGAM2, KLK15, MTND4P27, FAM47A, RP11-589N15.1, RP11-399F4.1, OR2G6, SPATA31A6, LONRF2P2, ZNF646P1, PASD1, OR1M1, RP11-815J4.5, DNAJB8,
RP11-314A15.3, POM121L3P, TRPV5, LIFR, SUPT20HL2, THEMIS3P, APCS, CTD-2014B16.1, CD247, RP11-358N4.6, OR1I1, NCR2, OR2AP1, SLC20A1P3, RP11-334E6.4, SLC34A1, SIGLEC12, BNIP3P41, SPRR2B, GFRA4, ADAM2, KRT18P50, VN2R1P, LYPLA1P1, RP11-50I19.1,
FABP9, RP4-591B8.3, CICP13, BX842568.2, FAM187B2P, AKAP4, RP11-746P2.6, PRR35, AC090954.5, NXF2B, POTEA, GPR42, SLC10A2, LA16C-60G3.6, OR6C3, IRF5P1, GTF2F2P2, EI24P3, KRTAP9-12P, MTND2P18, ABTB1, P2RY10BP, RP11-16P20.2, KRTAP10-7, ITIH6,
RNF152P1, FABP3P2, LCN8, IL17A, PPP1R2C, PPIAP17, RP11-548K12.5, OR2AG1, CROCCP1, VN2R3P, FMR1NB, P2RY10, SPZ1, HSD3BP2, LGI2, MAGEB1, RP11-692E14.1, RP11-104C4.2, PPP1R26P3, GRAMD4P2, RFPL3, GAS2L1P1, AGR3, PRAMEF15, OR51I2,
PDPN, NPY4R2, KDM6B, CTAGE16P, SLC5A7, RP11-339F13.2, TSPO2, TMPRSS11GP, FOXD4L6, TNC, RP11-457I16.4, TRIM60P15, CRP, DCHS1, GUCY2F, ELOA3DP, STRCP1, FAM90A10, RP3-431A14.4, RP3-477O4.5, ADAMTS15, UMOD, OR4K15, FTLP13, TLK1P1

Transcription factor: EGR4 (early growth response 4)
